# regulation of SA node cell action potential

Organism: Gallus gallus
Source: Gene Ontology annotations
Aspect: biological process
Evidence codes: IEA electronic annotation

Any process that modulates the frequency, rate or extent of action potential creation, propagation or termination in an SA node cardiac myocyte. This typically occurs via modulation of the activity or expression of voltage-gated ion channels.

Genes annotated directly (2):
- ANK2 (ankyrin 2): involved in, IEA
- RYR2 (ryanodine receptor 2): involved in, IEA

Identifier: GO:0098907
Synonyms: regulation of SA node cardiac muscle cell action potential; regulation of SAN cardiac muscle cell action potential; regulation of sinoatrial node cardiac muscle cell action potential
Parent terms: is a regulation of cell communication; is a regulation of cardiac muscle cell action potential
Regulates: regulates SA node cell action potential
